negative regulation of transcription by RNA polymerase II
Drosophila melanogaster, Gene Ontology annotations

Any process that stops, prevents, or reduces the frequency, rate or extent of transcription mediated by RNA polymerase II.

Identifier: GO:0000122
Synonyms: down regulation of transcription from RNA polymerase II promoter; down-regulation of transcription from RNA polymerase II promoter; downregulation of transcription from RNA polymerase II promoter; inhibition of transcription from RNA polymerase II promoter; negative regulation of transcription from Pol II promoter; negative regulation of transcription from RNA polymerase II promoter
Parent terms: is a regulation of transcription by RNA polymerase II; is a negative regulation of DNA-templated transcription
Regulates: negatively regulates transcription by RNA polymerase II
Child terms with annotated genes: negative regulation of transcription initiation by RNA polymerase II (1)
Aspect: biological process
Evidence codes: IBA biological aspect of ancestor; IDA direct assay; IEA electronic annotation; IEP expression pattern; IGI genetic interaction; IMP mutant phenotype; IPI physical interaction; ISS sequence or structural similarity; NAS non-traceable author statement; TAS traceable author statement

Genes annotated directly (153):
- TfAP-2: involved in, IMP PMID:17893729
- sob: involved in, IBA; ISS PMID:8878683
- scrt: involved in, IMP PMID:7557390
- NC2beta: involved in, IDA PMID:11062130; IMP PMID:18703680; IEA
- dar1: involved in, IMP PMID:21368042
- Su(H): involved in, IMP PMID:11166182; IGI with Sox15 PMID:19232522; IGI with H (part of negative regulation of Notch signaling pathway) PMID:21737682; IMP PMID:7600959; 1 more
- lbe: involved in, IEP PMID:12482712
- Su(z)12: involved in, NAS PMID:35193659
- Ubx: involved in, IDA PMID:1358457; IBA
- ss: involved in, IMP PMID:16631729
- B-H2: involved in, IMP PMID:14573515
- G9a: involved in, IDA PMID:39571581; IBA
- Dfd: involved in, IDA PMID:20634319
- tsh: involved in, IMP PMID:11429289; IMP PMID:1360402; IMP PMID:19097089; IMP PMID:8951796
- tgo: involved in, IMP PMID:16631729
- eve: involved in, IDA PMID:10885752; IMP PMID:9362473
- NC2alpha: involved in, IDA PMID:11062130; IMP PMID:18703680
- ttk: involved in, IMP (has input stg) PMID:12447387; IMP PMID:27427987; IEA
- kis (kismet): involved in, IMP PMID:18378692
- Sin3A: involved in, IBA; IEA
- brk: involved in, IMP PMID:10052457; IDA PMID:11080162; IDA PMID:11306550; IMP PMID:15128656; 1 more
- E2f2: involved in, IMP PMID:15479636; IMP PMID:15545624
- Spt5: involved in, IDA PMID:12782658; IMP PMID:15380072; IDA PMID:28213523; ISS
- fu: involved in, NAS PMID:9244297
- tll: involved in, IMP PMID:16481466; IEA
- Kr: involved in, IDA PMID:10644409; IDA PMID:1671661; IEA
- foxo: involved in, IMP PMID:24244197; IMP (has input daw) PMID:35100390; IGI with Mi-2 (has input PGRP-SC2) PMID:41089697
- aop: involved in, IDA PMID:11357138; IMP PMID:12175485; IDA PMID:15511639
- zfh1 (Zn finger homeodomain 1): involved in, IDA PMID:10490660
- mael: involved in, IMP PMID:30527661; IBA
- mid: involved in, IMP PMID:22814213
- ush: involved in, IMP PMID:20709169; IDA PMID:9367989; IBA; IEA
- Mgtor: involved in, IMP (occurs in male organism) PMID:34133927
- CoRest: involved in, ISS PMID:15306652
- mip130: involved in, IMP PMID:15479636; IMP PMID:15545624
- Mi-2: involved in, IDA PMID:19165147; IGI with foxo (has input PGRP-SC2) PMID:41089697
- Caf1-55: involved in, IMP PMID:15545624; NAS PMID:35193659
- pnr: involved in, IMP PMID:20709169; IBA
- lin-52: involved in, IMP PMID:15545624
- ct (cut): involved in, IMP PMID:9774673
- mip40: involved in, IMP PMID:15545624; IMP PMID:22451490; IBA
- rn (rotund): involved in, IMP PMID:18653560
- ab: involved in, IMP PMID:17825045
- CtBP: involved in, IDA PMID:21468031
- CG45071: involved in, IDA PMID:20439429
- simj: involved in, IDA PMID:15695365; IEA; IBA
- br: involved in, IDA PMID:27893816
- LKRSDH: involved in, IDA PMID:18695041; IMP PMID:18695041
- CG18262 (uncharacterized protein): involved in, IDA PMID:38762126
- asf1: involved in, IMP PMID:17925233
- retn: involved in, NAS PMID:11691830; IMP PMID:9774673
- E(spl)mgamma-HLH: involved in, IDA PMID:12466194; IMP PMID:12466194; IMP PMID:28899667; IBA
- Hexim (Hexamethylene bisacetamide inducible): involved in, IEA; ISS; IBA
- lz: involved in, IGI with svp PMID:8675007
- cbt: involved in, IDA PMID:22359651
- ind: involved in, IDA PMID:17360441
- odd: involved in, IDA PMID:10885752; IMP PMID:7750646; IDA PMID:9806933; IBA
- wuc: involved in, IMP PMID:21570388
- btd: involved in, IMP PMID:9362473
- TH1: involved in, IDA PMID:12782658
- ftz: involved in, IDA PMID:10885752; IBA
- Max: involved in, IDA PMID:16055719
- E(spl)mdelta-HLH: involved in, IDA PMID:12466194; IMP PMID:12466194; IBA
- Dsp1: involved in, IMP PMID:10606643; IDA PMID:8072548; IDA PMID:9636147
- sbb: involved in, IMP PMID:12118258
- hb (hunchback): involved in, IDA (part of anterior/posterior axis specification) PMID:10644409; IEP PMID:1902784; IMP PMID:20335359; IMP PMID:7555732; 1 more
- esc: involved in, NAS PMID:35193659; IBA
- mip120: involved in, IMP PMID:15479636; IMP PMID:15545624
- toe: involved in, IDA PMID:18275947
- MEP-1: involved in, IDA PMID:19165147
- E(spl)mbeta-HLH: involved in, IEP PMID:10373509; IMP PMID:28899667; IMP PMID:30526271; IBA
- fkh: involved in, TAS PMID:11598957
- pad: involved in, IMP PMID:16216235
- sna: involved in, IDA PMID:10490660; TAS PMID:11691830; IDA PMID:18309295
- esg: involved in, IGI with sc PMID:28428611; IDA PMID:7958894
- arm: involved in, IMP PMID:28369070
- jing: involved in, IMP PMID:16510782; NAS PMID:35193659
- abo: involved in, IMP PMID:11593026
- lmd (lame duck): involved in, IBA; IEA
- cic: involved in, IMP PMID:10652276; IDA PMID:21270056; IMP PMID:26683696; IDA PMID:27601662; 1 more
- hry: involved in, IMP PMID:25569482; IDA PMID:7958929; IDA PMID:8649374; IMP PMID:9892668; 2 more
- per: involved in, TAS PMID:11178250; NAS PMID:12015613; TAS PMID:12486701; IDA PMID:17578907; 2 more
- Nelf-E (Negative elongation factor E): involved in, IDA PMID:12782658; IMP PMID:18628398
- Rbf2: involved in, IGI with Rbf PMID:15545624
- gt: involved in, IDA (part of anterior/posterior axis specification) PMID:10644409; TAS PMID:11691830; IMP PMID:1576969
- vnd: involved in, IMP PMID:9832510
- dve: involved in, IEP PMID:17893729
- Art1: involved in, IDA PMID:18468516
- bi: involved in, IDA PMID:15582779; IMP (has input kuz; has input Kul) PMID:30599067; ISS
- Pcl: involved in, NAS PMID:35193659
- sug: involved in, IDA PMID:12426388; IBA; IEA
- shn: involved in, IMP PMID:11071762; IMP (part of BMP signaling pathway) PMID:11290303; IDA PMID:12705870; IDA PMID:17008448
- E(spl)m7-HLH: involved in, IDA PMID:12466194; IMP PMID:12466194; IDA PMID:7958929; IBA
- Sox15: involved in, IGI with Su(H) PMID:19232522
- repo (reversed polarity): involved in, IDA PMID:30504274
- HDAC1: involved in, IDA PMID:16391236
- E2f1: involved in, IDA (has input Diap1) PMID:29207260; IDA PMID:9792788
- slou: involved in, IMP PMID:10498687
- CREG (Cellular Repressor of E1A-stimulated Genes): involved in, ISS PMID:9710587
- Med: involved in, IDA PMID:12705870; IDA PMID:17008448
- mirr (mirror): involved in, IDA PMID:16203991
- hkb: involved in, IMP PMID:10433905; IMP PMID:7555732
- en: involved in, IMP PMID:7713429
- Rbf: involved in, IMP PMID:10022834; IDA PMID:12234932; IMP PMID:15479636; IGI with Rbf2 PMID:15545624; 1 more
- Coop: involved in, IDA PMID:20439429
- tio: involved in, IMP PMID:19097089
- Hel89B: involved in, IMP PMID:18703680
- HGTX: involved in, IDA PMID:19232326
- net: involved in, IMP PMID:11023875
- pros: involved in, IMP PMID:12791270; IEA
- pan: involved in, IDA PMID:38968125
- bowl: involved in, ISS; IBA
- E(z): involved in, NAS PMID:35193659
- Clk: involved in, NAS PMID:11178250
- NELF-B (NELF-B): involved in, IMP PMID:18628398; ISS
- Rh6: involved in, IMP PMID:21983964
- Sirt6: involved in, IDA PMID:35091469; IBA
- slp1: involved in, IDA PMID:10381570
- lncRNA:CR43356: involved in, IDA (has input DRM complex) PMID:39514671
- oc: involved in, IMP PMID:20732315
- spt4: involved in, IDA PMID:12782658; IDA PMID:28213523; ISS
- dpn: involved in, IMP PMID:27427987; IMP PMID:28899667; IDA PMID:7567454; IBA
- CG11247: involved in, IDA PMID:39571581
- Vsx2 (Visual system homeobox 2): involved in, ISS PMID:18723351
- cos: involved in, NAS PMID:9244297
- klu: involved in, IDA PMID:29251595
- Hr3: involved in, IDA PMID:9165123
- polybromo: involved in, IMP PMID:25180232
- Gug: involved in, IMP PMID:16481466
- Mad: involved in, IMP (part of BMP signaling pathway) PMID:10094047; IDA PMID:12705870; IDA PMID:17008448
- sens: involved in, IDA PMID:18694568; IEA
- Eip75B: involved in, ISS; IBA
- Isha: involved in, IMP PMID:35708663
- Vsx1: involved in, ISS PMID:18723351
- eyg: involved in, IDA PMID:15973436
- Smr: involved in, IMP PMID:23213409
- Blimp-1: involved in, IDA PMID:17923694; IEA
- H: involved in, IDA (part of negative regulation of Notch signaling pathway) PMID:21737682
- Zif: involved in, IMP (has input aPKC) PMID:21074726
- ovo: involved in, IMP PMID:10648246; IMP PMID:20647469
- cwo (clockwork orange): involved in, IDA PMID:17578907; IDA PMID:17578908; IBA
- ci: involved in, IMP PMID:10102270; IGI with smo PMID:16386907; IMP PMID:8769644; NAS PMID:9244297; 1 more
- lncRNA:SMRG: involved in, IMP (has input sc) PMID:30526271
- seq: involved in, IMP PMID:21693579
- emc: involved in, TAS PMID:10648226; IEA; IBA
- Mnt: involved in, IDA PMID:16055719
- gro (groucho): involved in, IGI with hry PMID:25569482; IMP (has input rho) PMID:26417727; IPI with hry PMID:9892668
- Oamb: involved in, IMP PMID:24923784
- D (Dichaete): involved in, IDA PMID:17360441; IBA
- l(3)mbt: involved in, IMP PMID:15545624
- Jarid2: involved in, NAS PMID:35193659
- B-H1: involved in, IMP PMID:14573515
- chn: involved in, IDA PMID:16763555

Genes annotated directly: involved in, IBA (43):
E(spl)m3-HLH Sap130 abd-A CG14220 GATAe SoxN Hr96 Pc CG4709 escl grn DMAP1 Set8 Hey MTA1-like srp stc Psc E(spl)m5-HLH Sox21b Chi GATAd CG12909 CG1620 Sox21a
CG3815 Su(z)2 Antp CG14073 nerfin-1 ebi Hesr EcR Brms1 Sox14 MBD-like BHD fuss opa nerfin-2 Sidpn E(spl)m8-HLH uri

Genes annotated directly: involved in, ISS (33):
CG1024 CG10631 CG11398 CG12071 CG12236 CG12299 CG1233 CG12605 CG14655 CG1529 CG1663 CG17568 CG2120 CG3065 CG32767 CG3847 CG42741 CG43347 CG4360 CG43689 CG4872 CG7368 CG7691 CG7987 CG9932
drm ich indra Larp7 Nelf-A Phs Prdm13 salr

Genes annotated directly: involved in, IEA (13):
CG10321, CG11902, CG31224, dsf, dsx, Gsc, HDAC4, kni, l(2)gd1, sens-2, su(sable), svp, vri

Complexes and other annotated entities (4):
- Hedgehog signalling complex: involved in, NAS PMID:9244297
- Polycomb repressive complex 2, Pcl variant: involved in, NAS PMID:35193659
- drEAM transcriptional repressor complex, Rbf variant: involved in, IGI with lncRNA:CR43356 PMID:39514671
- Polycomb repressive complex 2, Jarid2-jing variant: involved in, NAS PMID:35193659
